# MEL270

Organism: Homo sapiens
Source: Harmonizome dataset DepMap CRISPR Gene Dependency
Set type: cell line
Association: gene-cell line associations by sensitivity of cell line to gene knockdown
Measurement: relative cell proliferation

Uveal Melanoma cell line (Cancer Dependency Map)

Genes (1738):
DEFB110, PRICKLE3, PNLIPRP3, ADAMTS5, ROBO4, LRRC25, GIMAP7, CCDC60, GPR27, HSF2BP, ZFAND4, COL4A6, DEFB127, PXT1, SMARCA1, GFRA4, SAP30L, WDFY1, CLIP1, SIX2, CPXM1, MEI4, RDH14, CER1, NXPH4,
FLRT2, NETO1, SERPINB12, GLCCI1, KMO, COL20A1, IZUMO3, MAGEB10, FABP6, POPDC2, ACAA1, ARFGAP3, PTX3, SGSM2, LEPR, RASSF7, HP1BP3, FKBP11, MAGEB2, CREB3L2, FCER1G, KRTAP4-6, FGGY, TMEM140, KLRC4,
PXMP4, MYOZ3, ENTREP2, SLITRK2, DCHS2, DCUN1D3, CYTL1, CLRN1, RNF222, TGFB3, ROR1, C1orf53, DAB2IP, GCNA, BCL6B, PPP1R12B, ZNF462, SPX, REPIN1, FAM241A, SP140, CRISPLD1, TAP2, ERO1A, CXCR3,
PTGER1, TXLNG, JRKL, ATP12A, KLK7, CLCN5, QRFPR, SLC22A1, PEX5L, KIAA1217, ELSPBP1, TAOK3, GADD45A, MUC22, IRAK3, PCDH19, NLRP3, CEACAM16, EID1, CDH22, TFAP2E, SVOPL, MC1R, CHPF2, CDC34,
ADGRG4, CCDC149, BRSK2, ZNF160, ACOT9, NME4, APBA1, MAST4, RNASE9, SIKE1, KTN1, BSX, SYT3, GRIN3A, SCGB3A1, IP6K1, RANGRF, TMEM38A, PDZD8, MUC7, PGPEP1L, C10orf67, SLC25A52, SLC17A9, AWAT1,
XYLB, DNMT3B, PI4K2B, IRGQ, SLC35B3, TBC1D13, USP26, IGSF5, RAB11B, SRD5A1, FBXL7, TOMM20L, TRAPPC3L, ADRA2A, CDC14B, CLBA1, BAIAP2L1, RNF10, HCFC2, FSTL3, CAVIN1, KIR2DL3, TNNT1, SYN1, PALD1,
FBLN5, FLACC1, HTRA1, GPR62, RPGR, ELAPOR1, GHRL, USP4, SPMIP4, PGRMC1, RNF166, DEFB112, SLC29A1, EDA, ZKSCAN8, BABAM1, ZNF14, LYRM1, SLC4A11, A4GNT, FIGN, OR13J1, CEP85L, MBOAT2, SERPINC1,
WWOX, GPR158, SPARC, HLA-DQA1, MC2R, ZNF582, GPR12, SLC37A3, CCL14, PITPNM3, MAPK9, SLC1A3, COX7A1, BPGM, SLC66A3, IL7R, PSKH1, TBXAS1, RGL2, CASD1, AIRE, FOXO4, TMEM130, LXN, OR7D2,
FAM167B, CX3CR1, KLF13, RB1, CA14, TDRD3, FAM110A, SNN, MYRIP, UTP14C, NRP2, TRPM4, OTC, CAVIN2, TMEM120B, PP2D1, UGT1A1, UNKL, C15orf61, POFUT1, FUNDC2, PRICKLE2, MAPK12, OR5M10, KRT2,
C9orf40, ATP7B, SLC10A6, MTNR1B, EFS, CAPS, SOHLH2, SH3D19, NKX6-2, PDLIM1, DCXR, CRACR2B, HEBP2, TCEAL7, CREB5, TULP2, SH3PXD2A, FREM2, PCDHGA8, AFM, DCAF8L1, SMPDL3B, UAP1L1, SPAG8, ATP6V1E2,
ALOX12B, UBAC2, DAAM1, IFNA2, TYW3, SNAP47, UTRN, BTG1, ZNF320, SDHAF3, NOX3, ADGRD1, TMTC4, SV2C, CORO1A, NAGPA, ATP9B, TREML4, JOSD2, WTIP, KRT38, SGK2, NPAS1, GPR83, SIGLEC7,
CCDC50, ROBO1, SRMS, TMEM158, LRRC42, RAMP2, C1orf115, VWC2L, MFHAS1, NES, PCDH7, ERICH4, IL24, SAPCD1, PTPN14, NECTIN1, FAM162A, MMP26, C9orf50, METTL9, CCDC170, WRNIP1, PLEKHH3, IL34, HSPA4L,
PPP1R13B, MLH3, FAM24A, IL6, EPGN, HELQ, ARSK, TSPAN32, BBC3, IRX2, OR4D5, PRR19, TYW1, RGS1, ISG15, GRXCR2, VRK3, SPATA22, PIK3C2G, HDAC10, ZNF484, ZFP90, NUDT15, ATRNL1, KRT20,
TMEM14A, NKX2-2, RXRG, RSPH4A, PSTPIP2, LGMN, ARHGEF11, SLC9A6, KCNJ15, CHST7, SERPINA11, ACRV1, SIAE, EPB41L4A, PMS2, UPP1, PLEKHA4, ASB9, MOAP1, TMEM35B, TRPA1, TBC1D24, KATNIP, SYTL2, KLRF2,
SIDT2, SPATA32, TCF24, CLSTN3, ZFAND6, BRI3BP, TMEM160, NKX3-2, TBX1, TMEM163, B3GALT1, DEFA6, ZNF202, SYT9, CHCHD6, ENPP4, OSMR, SH2D1A, TMEM184C, IDH3B, SH3BP5, NPNT, B2M, ANKRD12, CLK4,
MARCHF8, ABCA10, ACOT2, C22orf39, ZNF438, TATDN3, SWAP70, UBAP2, CDRT15, H2AZ2, ITPR3, ASGR2, OBI1, USP45, TBC1D9B, MYO18B, C18orf54, MMP16, STK33, JCAD, SH2B3, GRIK5, STK26, TRA2A, RGS10,
SYAP1, BLOC1S4, PCDHA11, DBF4B, AGFG1, EIF4A2, GIMAP4, PHTF2, ZNF670, INSYN2A, CD226, MBP, MYLK4, BBS7, TEX35, NCKAP5L, CALCA, GSK3A, ADNP2, EDAR, NXPE1, RAPGEF2, AGPS, IKZF5, TEX264,
CD302, MOXD1, TMEM184B, VIPR1, CLPTM1, TMEM106B, KLHL27, FUZ, OR4F15, OPTC, NPS, ZNF81, PSAPL1, BEGAIN, SLC16A13, TRIM32, TESC, SCARA5, CCDC117, KRT39, OR1L8, RNASE2, SLC25A36, SFXN4, MAP3K3,
LCN9, WDR47, C5orf52, SHH, MOSPD3, WDR17, MAB21L2, PCDH17, MMP1, NRN1, CYP1A1, DERA, ALDH1A1, LDOC1, APOC1, ZNF704, SIGLEC15, CCN4, ME3, DHTKD1, CARD9, CRTAM, DYNC2H1, TGFB1, FBXL14,
PRTG, DNASE1L3, TAS2R42, CCNO, SIRPG, APAF1, FOXN3, VSX1, ASIC2, HSD17B3, CEACAM1, ZNF611, EPHX3, INPP4B, OR10K1, NOTCH3, DFFB, B3GALT2, CAPSL, P2RX5, CLRN3, HTR3D, LRRC3C, TUSC1, GARIN5A,
GRB10, ATP13A3, PATE1, OR5P2, LHCGR, CREB3L4, GPR4, PPP4R1, NUDT11, RGS4, SNX33, FBXO39, CNPPD1, ECHDC3, PANX2, MSMB, RUNX3, MTMR7, C8orf34, MPPED2, FAAH, SLCO2B1, GJA5, CORO2A, TMEM276,
S1PR2, EML2, KRT34, NOAZFP, HEXD, STC1, MAMSTR, RNF125, CABS1, TRHDE, SLC17A3, USP13, CRYAB, CRB1, LSM14B, CCT6B, THY1, UGT1A8, C1orf198, SNX4, CARD6, FAM187B, KRT85, ZNF729, MAGEB6,
PSCA, KCNU1, NYNRIN, AP4E1, EDEM2, MYNN, TEDDM1, PIP4K2B, KCNJ13, DCAKD, CLEC14A, MSS51, PRAP1, IFT80, FGFBP1, SMTN, CDC42EP3, MEOX1, MDP1, LOX, KCNMB2, MRGPRG, OR5T3, THPO, ZNF382,
RNF223, GLB1L2, NRL, OR6C3, TSNAX, RBM3, SMYD2, PKIG, LAMB2, CLEC5A, ZNF18, ZNF808, KIF1C, CNTN3, DCBLD2, AQP2, OR52D1, FCGRT, SLC5A7, GPR18, SSC5D, RBPMS2, SEMA3C, NR2F1, DEFA4,
CGN, SPATA7, SLPI, EIF4EBP1, APOL5, KRTAP23-1, ATF7IP2, EPS8, FUOM, C5orf46, COL3A1, CACNA1C, QTRT1, TRPM3, CDKL3, KCNK12, IMMP1L, SNCA, CRYM, TRIML1, C12orf57, C1QTNF3, C3orf52, KANK1, PTPRK,
HEYL, DLGAP2, TRIM25, FN1, MC5R, KIF19, KATNAL1, FBXW2, SLX4IP, PRMT6, ZZEF1, DOP1B, SAAL1, ZNF419, SLC5A2, MISO1, NUAK1, ITPKB, ACSM2A, TRIM23, BTN3A2, DSC3, TAGLN3, TMPRSS11E, GPR160,
TIGAR, CNOT6L, SAMD15, HES2, ZNF84, CBLIF, CIMAP2, TARBP1, ZNF30, ANKRD55, ARHGAP18, TMEM37, PDC, DGAT2, FGF22, TMEM179, LYPD6, HDAC9, RHOBTB3, SHISAL2B, MAPK13, FHOD1, SSTR5, SH3BGR, HBD,
UCN3, CATSPERH, DNAH5, SEC61A2, NUAK2, TMEM161B, CHURC1, FZD6, RSPO4, ISM2, CNBP, ZUP1, TBX4, MSRB1, DRAXIN, TTC39C, FHDC1, IRF2BP1, ZNF772, E2F5, CUBN, FYB1, NEB, SYNPO2, TRIM24,
MUC5B, RTL5, PWWP3B, ZBED8L, CGA, CA5B, EVX2, ATAD2B, VSTM2L, CPA3, ASTE1, TPSD1, ENTPD6, NEURL1B, ATP1A4, FCRL6, ATP5MK, C2CD4A, GPRIN1, LGALS1, RGS14, MAGEB1, ING4, BBS10, ETV5,
MOB1A, OR1L4, DGAT2L6, RAB5B, LPIN1, MYL5, TGFBR3, SSTR4, PPP2R5B, OR5I1, SMKR1, MUC12, ABR, SLC5A12, BACE2, TMEM80, KCNJ11, AKAP14, NSUN3, SHROOM2, DDR2, PRKAR2A, CAPN7, TMEM86B, TNR,
ASB11, AVP, MTHFR, EIF2AK2, GABRA1, D2HGDH, PPP2CB, YY2, ADAMTS8, TECPR2, RASIP1, PIERCE1, ZFHX4, NETO2, OR9A4, RNPEP, LMBRD1, FBXO33, PAXX, STARD4, HTR2C, SLCO1B3, ZNF578, CD14, C1orf146,
FKBP15, KCNK10, ANKRD10, PCDHB12, ANKLE1, SLC24A4, ZNF829, VWA5A, ABAT, RABEP1, LAMB4, ZNF184, C12orf75, XKR7, ADAM8, KRTAP3-2, IZUMO1, KLKB1, TSPAN1, FREM1, CPB2, JUND, MYLK2, CATSPER1, CSMD3,
HILPDA, TSPAN5, PEX14, DALRD3, UBXN7, LCE2D, TFF2, PDE9A, MAN1B1, FMO4, POGLUT2, CYP24A1, FBXL8, PEX16, CRISP2, SLC25A2, STON1, CEP104, OOSP2, C1QTNF12, ANGEL2, CYP26A1, IFT88, TTLL2, DUSP21,
GCAT, TMEM107, NCKAP5, SPECC1, ZC4H2, MYH1, SACK1G, SDC3, MIF4GD, CFAP206, SNX29, MTUS2, APOA5, CST11, LRRC46, KLK3, FAM162B, BIRC3, ECI1, ARHGAP21, ALDH8A1, ANAPC16, ADGRA2, KCNN1, DSC1,
GSTK1, DSG1, HCAR3, FOXP1, PLOD2, RASSF6, CDR2L, OR2A12, RAPGEF4, RND3, SPINK13, CFAP157, SPN, CXCL8, PYY, ADGRE2, IL27, THAP10, NDFIP2, SYNPR, PTPRT, RBFOX1, EN2, RC3H1, PLAAT3,
FEZF2, APRT, ZSCAN16, PIGW, PRSS57, HTN3, REL, GLRA2, FAHD1, MAS1L, FAP, USP38, SLC24A5, MMP10, VWA5B2, CTCFL, SH3KBP1, TBC1D31, TRIM7, ANKRA2, CASTOR1, RHBDL3, TXLNB, NR1H3, DUSP18,
F8, METTL24, BTN3A3, DYNAP, TTBK2, CXorf58, LRRC40, CYP26C1, MAP3K10, TAS2R13, SLC9C2, C16orf96, PRAMEF2, HPCA, STRADB, LINGO3, FBXO45, TRIM58, ABITRAM, C10orf71, TF, DNAAF8, RAET1G, AHSP, EEF1AKMT3,
SLC34A1, RHOXF1, OR1J2, MCIDAS, PPP1R3C, RASSF5, PIP4K2A, RAB30, PUS3, SLC26A2, TRIM8, SIX5, PRR29, SAMHD1, ZNF705G, ZGPAT, STX10, NAPRT, DEDD, CYP2A7, SULT1A2, SYCP1, JAKMIP1, VASP, LRRC57,
ARHGAP28, ZBTB18, VIM, NOMO2, MYOM2, IL26, DMRTB1, NR2F6, GOLIM4, TRPV1, LMAN1, KRTAP1-5, TAS2R3, NUDT16, CHRNA6, FLT1, UNC119, MEGF9, OR52H1, CALU, NTSR2, KLHL3, NMNAT2, BGLAP, TMEM18,
SLC25A18, PAQR6, TSPAN14, HTN1, KLK6, RPS6KA2, ANKS1B, SCGB1D2, OGFR, SCARB1, NXNL2, CELA2B, RASAL2, STON2, CFAP410, CLDN22, DMPK, CCL8, OR2H2, PGBDF, FZD4, KRTAP1-1, GNRH2, SFTPC, FRMD8,
HOXD13, MOB3C, ZNF280B, NHERF4, RGS3, TMPRSS4, CALHM5, ZNF16, MYF6, TMEM207, NLRP4, AGBL4, TMED5, KRTAP3-3, CNOT8, MISP, FRMD4A, ERCC5, CASP2, TMEM178B, ROPN1, PAPPA2, EFNA2, TXNL1, BFSP1,
LRTM2, AFTPH, DPY19L3, NTM, CCKAR, BBOF1, CFAP52, SORL1, PLBD1, LRP12, TLE6, GPR146, TSLIG3C, NECAB3, KCNV1, MMUT, HLA-DMB, FMR1, SOX10, SESN1, SLC35D2, ZFHX3, MTURN, CDH15, PSMD10,
EFNB3, DEK, BCKDHB, KBTBD4, C11orf71, SBF2, REC8, WDR6, MT3, PCLO, DEDD2, NPPC, ZNF521, CYP27B1, CC2D2B, CERS5, MCTP2, ZNF709, ZNF804B, HENMT1, ZNF75D, SLCO1C1, TNFRSF4, STAU1, GNAO1,
ZIC5, MAFA, GDF3, ELMOD3, CCDC40, B3GAT2, SPATA2L, HIPK1, MADCAM1, POR, PITHD1, CAPN14, WEE2, PROK1, C10orf120, ZG16B, SIX1, ARPC5, CCT8L2, OR6Q1, SERPINH1, SGMS2, HTR2A, C11orf91, ZDHHC7,
ZKSCAN3, TACC2, CAMSAP2, DCAF16, TOLLIP, NLK, FCMR, PLA2G15, RARB, SLC48A1, GPATCH11, STAC2, HLA-B, SCML4, PRKACB, CHM, CD93, RGS7BP, OR10A3, TMEM38B, ACTG2, NR4A2, RDH16, APOC3, ZMYM2,
SBNO2, HLTF, PRG4, ACSM6, ADAMTS1, OLFM3, DOK4, FAM3C, SLC16A5, GSTZ1, OSER1, STEAP2, UBAC1, CDS1, TRAPPC14, NAP1L3, POU4F1, RABL6, ARL13A, ITGA1, FKBP1B, PCOLCE2, DENND11, DDO, LIPE,
PRUNE2, SLC27A3, ZNF101, IFFO1, AQP4, C1QL3, PLEKHG5, CHST15, ZNF345, SLC35A4, ZNF329, TOR4A, KIF26A, CUTA, ZNF266, SPEM2, CNPY1, EPB41L1, PDF, THBS1, GP2, HOXC9, HBM, FGF14, PTPRJ,
PPM1G, PPP1R37, CTNNBIP1, CRISPLD2, POTEE, CABP5, C1QL1, NDST4, ACSBG2, NTRK3, GAN, LRRIQ1, NSMAF, GIMAP6, NFATC4, ABLIM1, PLCZ1, ZNF536, ATPSCKMT, CYB561D1, KLK11, AGO3, ZNF283, SLC2A13, EPHA6,
PAGR1, EVC2, SYCE1, MSN, RMND5A, ZXDC, ZP1, OR5C1, PAN3, PIRT, HECA, COMP, APOBEC4, GPR68, FNIP2, MYG1, CHL1, SMCP, MDH1, OFD1, TTLL1, CCDC9, DEPDC7, POU4F3, OTULIN,
CCDC150, AMMECR1, ZNF45, ZNF804A, OR10Z1, IL5RA, SRRD, GMNC, EZR, SLFNL1, STX1B, NAA30, PHACTR2, SLC61A1, LECT2, PDIA6, DNAJC5B, NPHS1, CAP2, ACTL8, SLC22A7, FAM241B, FGF7, CFAP70, TMEM220,
SKOR2, UBE2R2, SASH1, INAFM1, ABHD10, APPBP2, OR2G2, MCEE, ARLN, TUBA3C, PDCD4, SLAMF9, GSPT2, NUCB1, S100A6, CACNA2D3, OR5K1, TBX2, SAT1, LY6D, MNX1, LDLR, TAS2R7, PATE4, LARP4,
SLFN13, TLX2, TNFSF13B, ZNF311, DACT2, PRSS33, ITGA4, SLC25A27, SNAP29, SMPD2, STK11IP, MAN2A2, AACS, FNDC10, GLMP, P2RX7, RTBDN, NLRX1, PFKFB4, ZNF41, ARHGEF6, DIPK2A, FCER1A, ZFP1, SLC44A3,
APOBEC3C, AICDA, CSNK1G1, EXO5, CSF2, FHIP1B, DQX1, COX18, IGF2BP3, SPMAP1, PTPRS, PXK, GPR156, IQCK, ABRAXAS1, FAAP20, CR2, CD8A, OR4D2, ONECUT3, UCHL1, IGSF23, EBF4, CFAP77, ANKRD1,
CLIC2, SLF2, IFIT1, FAM120AOS, BMP1, ZNF395, TMEM214, DCK, TMEM154, C11orf24, PIF1, RGS11, S100Z, CCSAP, GPR88, DLL3, PKNOX2, MALT1, MRTFB, OLFML3, PLCXD2, ZNF507, HTR3B, TRAFD1, IFIT3,
ZIC4, ACTN1, C11orf65, NFASC, MAK, RTP1, HEXIM2, STXBP6, HSPG2, ABHD18, CDKN2C, SLC67A1, C1orf226, IFITM10, SLC39A5, LTBP2, ADRB2, CLNK, ACP2, SMIM18, FLNB, DPY19L1, MAS1, SERTAD1, ZSCAN9,
FZD3, MTERF1, UST, TLCD1, PRRG3, PFKP, JPH1, OGFOD3, ZNF140, SELENOO, WDR83OS, AHSG, SELENOH, C4orf36, RNF13, CFHR3, CFC1B, PDLIM4, ZDHHC21, EIF4EBP3, ZNF181, ZNF668, JARID2, MSH2, RETREG3,
HMCN1, ZNF396, SCOC, ZNF358, RIN1, NHLRC4, ATOH7, GLI4, DCX, ABCC9, ZNF660, TLR9, E2F4, ZC2HC1B, NICOL1, CHD1L, METTL5, DSG3, RAB33B, RXFP2, KIFC2, POLE4, APOL3, WDR54, LHFPL6,
MYO3B, CDC42EP2, DCAF17, HTR1A, PINK1, C16orf78, GDAP2, ACY3, PTH1R, ZNF784, SERPINA1, MCEMP1, GATM, GPR82, FMNL3, PTK6, ARHGEF16, ICMT, CAPN10, PCDHGA5, SPG11, SLC27A6, SCRG1, AKAP11, STARD13,
WDR13, SUN1, ZNF276, CALB2, KCNT1, MTHFS, NEURL2, OLFM2, HOMER1, PNPLA1, CCDC166, TSPAN4, HS3ST5, SUSD1, EHD2, IMPA2, NOSIP, TTC12, BLVRB, SERPING1, USP40, DDX50, ZFAND1, ZZZ3, EYA3,
LPCAT3, HSDL2, HSPA6, GDF5, EXOC3L1, IL15, ERICH1, TCHP, ZNF773, NEU3, FGF17, FAM217A, ADAM19, KCNK15, CTIF, IL23R, BROX, NTAN1, SYT1, C20orf96, GRHL1, C5orf22, IDO1, F2RL3, TEKTL1,
GRPEL2, OR52E8, UBTD2, PDPN, PLD1, CCM2L, G3BP1, GALR1, ZC3H15, SLC12A2, TACC1, NMRAL1, ANKDD1B, KLHL29, TTC8, AS3MT, PADI2, SLAMF7, TP53I13, PRKCQ, GSC2, AMIGO3, STPG3, SLC2A11, CCDC71,
PTPRZ1, POLE3, KRTAP24-1, NKD2, RNF175, GABRG3, ZFYVE21, PET100, CXorf66, KLK10, SLC25A28, TTC3, MACROH2A2, IFT25, GALNT16, RNF151, FANCG, MARCHF7, XPO4, EGFL7, NAGS, TRAF1, MATN3, TCF7L1, HTR7,
IQUB, HSPB9, CAPN3, DIP2C, PDE3A, IRGC, DPT, CSRNP1, HPS3, RFX2, SCG5, IPCEF1, BLVRA, RERG, HNRNPAB, PRPS1L1, CSRNP2, RAD52, SHLD2, FAM185A, LYLDT1, GPX3, RAC3, SH2D7, MTCL1,
CHIC2, ZNF454, ST6GALNAC5, DYNC2I1, DAPK3, INSRR, CREG2, FAM151B, LRCH2, AP4S1, GLIPR1, CLN6, SAMD9L, RTN3, ECPAS, PRDX3, PTGDR2, ARHGAP30, GDF15, KRTAP4-3, CELA3A, MIMS1, SLC22A2, PIK3CB, MOCOS,
MTF2, PCDHGA1, KLRG1, SLURP1, OR5AC2, ZC3H12B, FHL3, TRIB2, GRID2IP, AP1G2, ADM, BOK, PXMP2, IGDCC3, TMTC1, TMEM244, EFEMP1, UQCR11, SNX2, GIMAP5, ADCK2, DZANK1, DOLK, RAP1GAP2, ZC3HAV1,
TMPRSS11A, DLK1, PTF1A, ASPHD1, HOXA2, TTC9C, GLRX2, OR52E6, GASK1B, SFMBT1, SEL1L2, RNF167, TMEM63A, NF1, SCAF1, ANP32E, ZNF654, DPYSL3, AKIRIN1, MPP4, ZNF146, DDN, POPDC3, PCSK4, AMY2A,
DSP, ROS1, MCCD1, CRACD, GNRH1, ADAD2, PHF23, JAM3, TRIP12, PLAG1, C1GALT1C1, NHERF2, FAM53B, REXO1, HS1BP3, OSBPL6, DHRS7C, CNIH4, ARX, ISYNA1, NPL, GALNT6, IGF2R, GOT1, SCML1,
PDS5A, TAS2R8, UBE2Q1, DYNC1I1, SMCO3, POLB, CENPX, SLC6A8, TRIM38, SUGCT, MANBA, CCNI, EEF1AKMT4, KCNRG, LONRF1, TMEM263, RUSF1, C8orf33, HECW2, H1-2, ST8SIA6, ASB3, BZW2, PDCD1LG2, TRIOBP,
LYZL6, LETM2, MFRP, EHD4, KCNC3, AKR1E2, GCNT1, CPT1C, HACD2, GLRX3, OR10AG1, KPLCE, HSD3B1, UNC5D, STXBP5, FAM177B, FAM89B, SEMA7A, TSGA13, SPATA31E1, SUSD5, GFI1B, HERC6, PEX11B, TCTA,
ATP5MC1, ASCC3, BDH1, RAG1, FANCM, PNKD, WASHC3, CARD8, MDH1B, ARMH2, C4orf33, DHDH, NSUN5

Link: https://depmap.org/portal/cell_line/ACH-002014
